Transcription factor: ZNF792 (zinc finger protein 792)
Species: Homo sapiens
Database: TransmiR v3, ChIP-seq

Level 1: binding at a predicted promoter (23):
- hsa-mir-12136
- hsa-mir-1302-10
- hsa-mir-1302-3
- hsa-mir-153-1
- hsa-mir-1909
- hsa-mir-26a-1
- hsa-mir-3064
- hsa-mir-3127
- hsa-mir-339
- hsa-mir-340
- hsa-mir-422a
- hsa-mir-4503
- hsa-mir-4678
- hsa-mir-4793
- hsa-mir-486-1
- hsa-mir-5047
- hsa-mir-5704
- hsa-mir-626
- hsa-mir-6859-2
- hsa-mir-6872
- hsa-mir-7-3
- hsa-mir-7161
- hsa-mir-8089

Level 2: binding at a promoter supported by high-throughput data (18):
- hsa-mir-1253
- hsa-mir-1292
- hsa-mir-21
- hsa-mir-2909
- hsa-mir-3115
- hsa-mir-3680-1
- hsa-mir-4485
- hsa-mir-4642
- hsa-mir-4727
- hsa-mir-4774
- hsa-mir-499a
- hsa-mir-5001
- hsa-mir-5009
- hsa-mir-5094
- hsa-mir-5697
- hsa-mir-6516
- hsa-mir-6859-3
- hsa-mir-762
